Disease: cardiac valvular defect, developmental
Species: Homo sapiens
Database: GenCC gene-disease validity submissions
Identifier: MONDO:0008913

Genes (1):
- PLD1 (phospholipase D1): moderate (autosomal recessive, Ambry Genetics); strong (autosomal recessive, Labcorp Genetics (formerly Invitae)) PMID:27799408 PMID:33645542; definitive (autosomal recessive, G2P) PMID:27799408 PMID:33645542; strong (autosomal recessive, PanelApp Australia) PMID:27799408 PMID:33645542
